Organism: Mus musculus
Source: Gene Ontology annotations
Aspect: biological process
Evidence codes: IBA biological aspect of ancestor; IDA direct assay; IEA electronic annotation; IGI genetic interaction; IMP mutant phenotype; ISO sequence orthology; ISS sequence or structural similarity; NAS non-traceable author statement; TAS traceable author statement

Genes annotated directly (91):
- Ank2 (ankyrin 2, brain): involved in, IMP PMID:18832177
- Anxa7 (annexin A7): acts upstream of or within, IMP PMID:14644162
- Apoe (apolipoprotein E): acts upstream of or within, IDA PMID:8185566
- Atf4 (activating transcription factor 4): acts upstream of or within, IMP (occurs in aortic sinus) PMID:27812542
- Atp13a2 (ATPase type 13A2): involved in, IBA; IEA; ISO
- Atp13a4 (ATPase type 13A4): acts upstream of or within, IDA PMID:19731010 | involved in, IBA
- Atp1b1 (ATPase, Na+/K+ transporting, beta 1 polypeptide): involved in, IMP (occurs in regular ventricular cardiac myocyte) PMID:19683723
- Atp2a2 (ATPase, Ca++ transporting, cardiac muscle, slow twitch 2): acts upstream of or within, IGI with Hexb (occurs in CNS neuron (sensu Vertebrata); occurs in hippocampus) PMID:12756243; IGI with Hexb (occurs in cerebral cortex) PMID:12756243; IMP (occurs in CNS neuron (sensu Vertebrata); occurs in hippocampus) PMID:12756243; IMP (occurs in cerebral cortex) PMID:12756243; 2 more | involved in, IBA; IEA; ISO
- Atp2a3 (ATPase, Ca++ transporting, ubiquitous): involved in, IBA; IEA; ISO
- Atp2b1 (ATPase, Ca++ transporting, plasma membrane 1): involved in, IMP PMID:16956963; IMP PMID:28827723; IEA
- Atp2b2 (ATPase, Ca++ transporting, plasma membrane 2): acts upstream of or within, IMP (occurs in CNS neuron (sensu Vertebrata); occurs in cerebellum Purkinje cell layer) PMID:11985881; IMP (occurs in cochlear inner hair cell; occurs in utricle) PMID:17234811 | involved in, IEA
- Atp2b3 (ATPase, Ca++ transporting, plasma membrane 3): involved in, IEA
- Atp2b4 (ATPase, Ca++ transporting, plasma membrane 4): involved in, IMP PMID:15078889; IEA; ISO
- Atp2c1 (ATPase, Ca++-sequestering): involved in, ISS; IBA; ISO; IEA
- Bcl2 (B cell leukemia/lymphoma 2): acts upstream of or within, IDA PMID:7945396
- Cacna1c (calcium channel, voltage-dependent, L type, alpha 1C subunit): acts upstream of or within, IMP (occurs in smooth muscle myoblast; occurs in bladder) PMID:15132976 | involved in, IEA
- Cacna1f (calcium channel, voltage-dependent, alpha 1F subunit): acts upstream of or within, IMP (occurs in retina outer plexiform layer) PMID:16155113 | involved in, IEA
- Calb2 (calbindin 2): involved in, IDA PMID:10220453
- Calca (calcitonin/calcitonin-related polypeptide, alpha): acts upstream of or within, IGI with Pth PMID:12488435
- Cartpt (CART prepropeptide): involved in, ISO; IEA
- Casr (calcium-sensing receptor): involved in, IDA PMID:23143333; IBA; ISO; IEA
- Cav1 (caveolin 1, caveolae protein): acts upstream of or within, IMP (occurs in smooth muscle cell; occurs in cerebral artery) PMID:17098833 | involved in, ISO
- Ccl2 (C-C motif chemokine ligand 2): involved in, ISO; IEA
- Ccl3 (C-C motif chemokine ligand 3): involved in, ISS
- Ccr2 (C-C motif chemokine receptor 2): involved in, ISS; ISO
- Cd40 (CD40 antigen): involved in, IMP PMID:21410936; IEA; ISO
- Cherp: acts upstream of or within, ISO | involved in, IBA
- Chrna7 (cholinergic receptor, nicotinic, alpha polypeptide 7): involved in, IEA
- Clstn1 (calsyntenin 1): acts upstream of or within, TAS PMID:11161476
- Csrp3 (cysteine and glycine-rich protein 3): acts upstream of or within, IGI with Pln (occurs in cardiac muscle cell; occurs in cardiac muscle tissue) PMID:10555147
- Ctrc (chymotrypsin C): acts upstream of or within, ISO
- Dhrs7c (dehydrogenase/reductase 7C): involved in, IDA PMID:21995425; IMP PMID:27806939; IBA
- Dmpk (dystrophia myotonica-protein kinase): involved in, IMP PMID:9294109; IBA
- Edn1 (endothelin 1): involved in, IDA (part of cellular response to hydrogen peroxide; part of cellular response to toxic substance) PMID:30990108; IBA; IEA; ISO (part of cellular response to hydrogen peroxide; part of cellular response to toxic substance) PMID:30990108
- Edn3 (endothelin 3): acts upstream of or within, IGI with Xk (occurs in erythrocyte) PMID:23122227; IGI with Kel (occurs in erythrocyte) PMID:23122227 | involved in, IBA
- Ednra (endothelin receptor type A): involved in, IMP (part of cellular response to hydrogen peroxide; part of cellular response to toxic substance) PMID:30990108; IEA; ISO (part of cellular response to hydrogen peroxide; part of cellular response to toxic substance) PMID:30990108
- Efhc1 (EF-hand domain (C-terminal) containing 1): involved in, NAS PMID:15258581
- Gcm2 (glial cells missing homolog 2): involved in, ISO; ISS PMID:9928992
- Gpr12 (G-protein coupled receptor 12): acts upstream of or within, IDA PMID:12574419
- Grik2 (glutamate receptor, ionotropic, kainate 2 (beta 2)): acts upstream of or within, IMP (occurs in surface ectodermal cell; occurs in substantia gelatinosa) PMID:16219388
- Grin1 (glutamate receptor, ionotropic, NMDA1 (zeta 1)): acts upstream of or within, IMP (occurs in granule cell; occurs in cerebellum) PMID:8060614; IMP (occurs in pyramidal neuron; occurs in hippocampus) PMID:8060614 | involved in, IEA
- Hexb (hexosaminidase B): acts upstream of or within, IGI with Atp2a2 (occurs in CNS neuron (sensu Vertebrata); occurs in hippocampus) PMID:12756243; IGI with Atp2a2 (occurs in cerebral cortex) PMID:12756243; IMP (occurs in CNS neuron (sensu Vertebrata); occurs in hippocampus) PMID:12756243; IMP (occurs in cerebral cortex) PMID:12756243
- Inpp4b (inositol polyphosphate-4-phosphatase, type II): acts upstream of or within, IGI with Tnfsf11 PMID:21982707
- Kel (Kell metallo-endopeptidase): acts upstream of or within, IGI with Xk PMID:23122227; IGI with Edn3 PMID:23122227
- Nppc (natriuretic peptide type C): involved in, IDA PMID:28054671
- Nptn (neuroplastin): involved in, IMP PMID:28827723
- Nucb2 (nucleobindin 2): acts upstream of or within, TAS PMID:10915798
- Pik3cb (phosphatidylinositol-4,5-bisphosphate 3-kinase catalytic subunit beta): acts upstream of or within, IMP (occurs in platelet) PMID:15834429
- Pkd2 (polycystin 2, transient receptor potential cation channel): acts upstream of or within, IMP PMID:12874107
- Pln (phospholamban): acts upstream of or within, IGI with Atp2a2 (occurs in cardiac muscle cell; occurs in cardiac muscle tissue) PMID:10555147 | involved in, IDA (occurs in spermatid) PMID:30733280
- Prkca (protein kinase C, alpha): acts upstream of or within, IMP (occurs in cardiac muscle cell; occurs in heart) PMID:14966518
- Prkcb (protein kinase C, beta): acts upstream of or within, IDA PMID:11880265
- Psen1 (presenilin 1): acts upstream of or within, IMP (occurs in CNS neuron (sensu Vertebrata); occurs in hippocampus) PMID:12431992
- Pth (parathyroid hormone): acts upstream of or within, IDA PMID:12488435; ISO | involved in, IEA; IBA; ISO
- Pth1r (parathyroid hormone 1 receptor): acts upstream of or within, IMP (occurs in cranium) PMID:9832460 | involved in, IBA
- Rgn (regucalcin): involved in, ISS; ISO
- Rmdn3 (regulator of microtubule dynamics 3): involved in, ISS; IEA; ISO
- Ryr1 (ryanodine receptor 1, skeletal muscle): involved in, IEA
- Ryr2 (ryanodine receptor 2, cardiac): involved in, IMP PMID:9628868; IEA
- Ryr3 (ryanodine receptor 3): acts upstream of or within, IMP (occurs in diaphragm) PMID:9384575; IMP (occurs in soleus) PMID:9384575; IMP (occurs in extensor digitorum communis) PMID:9384575 | involved in, IEA
- S100b (S100 protein, beta polypeptide, neural): involved in, NAS PMID:11891290
- Slc24a1 (solute carrier family 24 (sodium/potassium/calcium exchanger), member 1): acts upstream of or within, ISO | involved in, IBA
- Slc24a2 (solute carrier family 24 (sodium/potassium/calcium exchanger), member 2): acts upstream of or within, IMP (occurs in neuron) PMID:16407245; ISO | involved in, IBA
- Slc24a3 (solute carrier family 24 (sodium/potassium/calcium exchanger), member 3): acts upstream of or within, TAS PMID:11294880; IMP (part of bone mineralization) PMID:28602864; ISO | involved in, IBA
- Slc24a4 (solute carrier family 24 (sodium/potassium/calcium exchanger), member 4): acts upstream of or within, ISO | involved in, IBA
- Slc30a1 (solute carrier family 30 (zinc transporter), member 1): involved in, IDA PMID:15451416
- Slc37a4 (solute carrier family 37 (glucose-6-phosphate transporter), member 4): acts upstream of or within, IMP (occurs in neutrophil) PMID:12925567; IMP (occurs in neutrophil; occurs in peritoneal cavity) PMID:16891306
- Slc8a1 (solute carrier family 8 (sodium/calcium exchanger), member 1): acts upstream of or within, ISO | involved in, IBA; ISO
- Slc8a2 (solute carrier family 8 (sodium/calcium exchanger), member 2): acts upstream of or within, IMP (occurs in CA1 field of hippocampus; causally upstream of regulation of calcineurin-mediated signaling) PMID:29274751; ISO | involved in, IMP PMID:12818181; IBA; IEA
- Slc8a3 (solute carrier family 8 (sodium/calcium exchanger), member 3): acts upstream of or within, IMP (occurs in CA1 field of hippocampus) PMID:29274751; ISO | involved in, IMP PMID:14722618; IMP PMID:21593315; IBA; IEA
- Spp1 (secreted phosphoprotein 1): acts upstream of or within, IMP PMID:17898038
- Sppl2c (signal peptide peptidase 2C): involved in, IDA (occurs in spermatid) PMID:30733280
- Stc1 (stanniocalcin 1): acts upstream of or within, TAS PMID:11691643 | involved in, IBA; IEA; ISO
- Stc2 (stanniocalcin 2): acts upstream of or within, IMP (occurs in fibroblast) PMID:21746875; ISO | involved in, IBA
- Stim2 (stromal interaction molecule 2): involved in, IEA; ISS; IBA; ISO
- Stoml2 (stomatin (Epb7.2)-like 2): involved in, ISS; IEA; ISO
- Sv2a (synaptic vesicle glycoprotein 2a): acts upstream of or within, IDA PMID:10624962
- Sypl2 (synaptophysin like 2): acts upstream of or within, IMP PMID:14559251
- Tcirg1 (T cell, immune regulator 1, ATPase, H+ transporting, lysosomal V0 protein A3): acts upstream of or within, IMP PMID:19448635
- Tgfb1 (transforming growth factor, beta 1): acts upstream of or within, IMP (occurs in thymocyte) PMID:12646629
- Tmem203 (transmembrane protein 203): involved in, IMP PMID:25996873; IBA; IEA; ISO
- Tnni3 (troponin I, cardiac 3): acts upstream of or within, IMP PMID:11158984; IDA PMID:11356618
- Trpa1 (transient receptor potential cation channel, subfamily A, member 1): involved in, IMP (part of cellular response to hydrogen peroxide; part of cellular response to toxic substance) PMID:30990108; IEA; ISO (part of cellular response to hydrogen peroxide; part of cellular response to toxic substance) PMID:30990108
- Trpm8 (transient receptor potential cation channel, subfamily M, member 8): acts upstream of or within, IDA PMID:11893340
- Trpv4 (transient receptor potential cation channel, subfamily V, member 4): involved in, IMP PMID:18174177; ISS; IEA; ISO
- Trpv5 (transient receptor potential cation channel, subfamily V, member 5): involved in, NAS PMID:15665527
- Umod (uromodulin): acts upstream of or within, IMP PMID:17898038
- Vapb (vesicle-associated membrane protein, associated protein B and C): involved in, ISS; ISO
- Vdr (vitamin D (1,25-dihydroxyvitamin D3) receptor): acts upstream of or within, IMP PMID:9241280
- Vps54 (VPS54 GARP complex subunit): involved in, IMP PMID:23872513
- Xk (X-linked Kx blood group antigen, Kell and VPS13A binding protein): acts upstream of or within, IGI with Kel (occurs in erythrocyte) PMID:23122227; IGI with Edn3 (occurs in erythrocyte) PMID:23122227

Genes annotated directly: involved in, ISO (11):
- Ccl8 (C-C motif chemokine ligand 8)
- Ccr1 (C-C motif chemokine receptor 1)
- Ccr1l1 (C-C motif chemokine receptor 1 like 1)
- Drd2 (dopamine receptor D2)
- Drd3 (dopamine receptor D3)
- Grin2b (glutamate receptor, ionotropic, NMDA2B (epsilon 2))
- Hc (hemolytic complement)
- Herpud1 (homocysteine-inducible, endoplasmic reticulum stress-inducible, ubiquitin-like domain member 1)
- Pygm (muscle glycogen phosphorylase)
- Tmem165 (transmembrane protein 165)
- Trdn (triadin)

Genes annotated directly: involved in, IEA; ISO (10):
- Tpcn2 (two pore segment channel 2)
- Casq2 (calsequestrin 2)
- Htr2c (5-hydroxytryptamine (serotonin) receptor 2C)
- Ccl5 (C-C motif chemokine ligand 5)
- Cdh5 (cadherin 5)
- Drd4 (dopamine receptor D4)
- Htr2b (5-hydroxytryptamine (serotonin) receptor 2B)
- Pkhd1 (polycystic kidney and hepatic disease 1)
- Slc10a7 (solute carrier family 10 (sodium/bile acid cotransporter family), member 7)
- Htr2a (5-hydroxytryptamine (serotonin) receptor 2A)

Genes annotated directly: involved in, IBA (9):
Atp13a1 Atp13a5 Slc8b1 Atp2a1 Stim1 Edn2 Atp13a3 Atp2c2 Slc24a5

Further genes annotated to more specific terms (113):
Fate1, Ntrk2, Fzd9, Tex101, Mcu, Bax, Erc1, Tmem64, Cln3, Disc1, Bak1, Tspoap1, P2rx2, Thada, Anxa6, P2ry1, 1600014C10Rik, Ncs1, Ywhae, Pacs2, Cacna1a, Fto, Trpc5, Camk2d, Clcc1,
Ccdc47, Selenok, Htr1b, Gpr3, Letm1, Fxn, Trpc1, Calb1, Cnr1, Erc2, Kcnh1, Rap1gds1, Calcb, Mfn2, Cacnb2, Myo5a, Npy, Asph, Cdh23, Osbpl2, Mcub, Kcnk16, Wfs1, Dmtn, Gper1,
Pml, Cacna1d, Prkce, Tmem178, Micu2, Trpc7, Slc25a23, Cacnb4, Tmtc4, Micu1, Fxyd1, Grin2a, Myh7b, Micu3, Wnt5a, Hrc, Hcrtr1, Bnip3, Immt, Grid2ip, Maip1, Trpc2, Cul5, Mcur1, Chga,
Trpc6, Psen2, Sv2b, Adora1, Tmco1, Kctd17, Smdt1, Itpr1, Npy1r, Marcksl1, Tunar, Trpc3, Rimbp2, Cnga1, Cav2, Cngb1, Afg3l2, Pdzd8, Trpc4, Hcrtr2, F2, Cacna1e, Nol3, App, Adcy8,
Bok, Cav3, Synpo, P2ry2, Tmbim6, Slc35g1, Cacna1b, P2ry4, Slc25a27, Grina, Cdk5, P2rx1, Tgm2

GO term: intracellular calcium ion homeostasis
A homeostatic process involved in the maintenance of a steady state level of calcium ions within a cell.
Identifier: GO:0006874
Synonyms: cellular calcium ion homeostasis
Parent terms: is a intracellular monoatomic cation homeostasis; is a calcium ion homeostasis
Child terms with annotated genes: Golgi calcium ion homeostasis (2); endoplasmic reticulum calcium ion homeostasis (29); regulation of cytosolic calcium ion concentration (82); mitochondrial calcium ion homeostasis (29)
